Gene set: GOBP_VOCALIZATION_BEHAVIOR
Species: Mus musculus
Database: MSigDB 2026.2.Mm, GO biological process
Description: vocalization behavior
Exact source: GO:0071625

Members (24):
- Nrxn1 (neurexin I)
- Gli3 (GLI-Kruppel family member GLI3)
- Ext1 (exostosin glycosyltransferase 1)
- Slitrk1 (SLIT and NTRK-like family, member 1)
- Nlgn4l (neuroligin 4-like)
- Nrxn3 (neurexin III)
- Htr1a (5-hydroxytryptamine (serotonin) receptor 1A)
- Myh14 (myosin, heavy polypeptide 14)
- Srpx2 (sushi-repeat-containing protein, X-linked 2)
- Nlgn3 (neuroligin 3)
- Dlg4 (discs large MAGUK scaffold protein 4)
- Cntnap2 (contactin associated protein-like 2)
- Nrxn2 (neurexin II)
- Neurog1 (neurogenin 1)
- Auts2 (autism susceptibility candidate 2)
- Mup20 (major urinary protein 20)
- Celf6 (CUGBP, Elav-like family member 6)
- Brinp1 (bone morphogenic protein/retinoic acid inducible neural specific 1)
- Foxp2 (forkhead box P2)
- Shank2 (SH3 and multiple ankyrin repeat domains 2)
- Ntsr1 (neurotensin receptor 1)
- Shank1 (SH3 and multiple ankyrin repeat domains 1)
- Shank3 (SH3 and multiple ankyrin repeat domains 3)
- Tifab (TRAF-interacting protein with forkhead-associated domain, family member B)
